dorsal spinal cord development
Sus scrofa, Gene Ontology annotations

The process whose specific outcome is the progression of the dorsal region of the spinal cord over time, from its formation to the mature structure. The dorsal region of the mature spinal cord contains neurons that process and relay sensory input.

Identifier: GO:0021516
Parent terms: is a animal gross anatomical part developmental process; part of spinal cord development
Child terms with annotated genes: spinal cord association neuron differentiation (2)
Aspect: biological process
Evidence codes: IBA biological aspect of ancestor; IEA electronic annotation

Genes annotated directly (2):
- DRAXIN (dorsal inhibitory axon guidance protein): involved in, IBA; IEA
- GDNF (glial cell derived neurotrophic factor): involved in, IEA

Further genes annotated to more specific terms (2):
LHX1 LHX5
